glycine amidinotransferase activity (GO:0015068)
Homo sapiens, miEAA, GO Annotations indirect mature

microRNAs (49):
- hsa-let-7a-5p
- hsa-let-7b-5p
- hsa-let-7c-5p
- hsa-let-7d-5p
- hsa-let-7e-5p
- hsa-let-7f-5p
- hsa-let-7g-5p
- hsa-let-7i-5p
- hsa-miR-126-5p
- hsa-miR-1264
- hsa-miR-155-5p
- hsa-miR-192-5p
- hsa-miR-215-5p
- hsa-miR-297
- hsa-miR-3184-3p
- hsa-miR-3677-5p
- hsa-miR-3926
- hsa-miR-3927-3p
- hsa-miR-4257
- hsa-miR-4263
- hsa-miR-4458
- hsa-miR-4460
- hsa-miR-4480
- hsa-miR-4500
- hsa-miR-4727-3p
- hsa-miR-4768-5p
- hsa-miR-548ac
- hsa-miR-548ae-3p
- hsa-miR-548ah-3p
- hsa-miR-548aj-3p
- hsa-miR-548am-3p
- hsa-miR-548aq-3p
- hsa-miR-548bb-3p
- hsa-miR-548d-3p
- hsa-miR-548h-3p
- hsa-miR-548j-3p
- hsa-miR-548s
- hsa-miR-548x-3p
- hsa-miR-548z
- hsa-miR-567
- hsa-miR-6809-3p
- hsa-miR-6830-3p
- hsa-miR-6831-5p
- hsa-miR-6833-3p
- hsa-miR-6845-3p
- hsa-miR-6873-3p
- hsa-miR-8069
- hsa-miR-944
- hsa-miR-98-5p
